normal cell growth polarization
Schizosaccharomyces pombe, PomBase single-locus phenotype annotations

A cellular process phenotype observed in the vegetative growth phase of the life cycle in which cells can grow in a normally (i.e. as in wild type) polarized manner as in the presence of a polarity landmark. The landmark itself may be in a normal or abnormal location.

Identifier: FYPO:0007689
Synonyms: normal cell growth polarisation; normal cell growth polarization during vegetative growth; normal vegetative cell growth polarization
Parent terms: is a normal cellular process during vegetative growth

Genes whose perturbation gives this phenotype (3):
- sec6 (exocyst complex subunit Exo3): sec6delta (deletion, microscopy) PMID:21148300
- sec8 (exocyst complex subunit Exo4): sec8-1 (partial_amino_acid_deletion, Not assayed or wild type, microscopy) PMID:21148300; sec8delta (deletion, microscopy) PMID:21148300
- cdc3 (profilin): cdc3-313 (unknown, Not assayed or wild type, microscopy) PMID:21148300
